Compounds and their targets, Probes & Drugs
Organism: Homo sapiens
Each line gives the genes, then the name.

PCLAF (biochemical pActivity 5.21; cellular pActivity 7.26) -> PD215495
PCNA (biochemical pActivity 4.5) -> DITPA
PCNA (biochemical pActivity 5.2) -> NSC 90469
PCNA (biochemical pActivity 6.0); LIG1 (biochemical pActivity 6.0) -> T2AA
PCP (inhibitor; covalent) -> PD194335
PCP (inhibitor; covalent) -> PD194347
PCP (inhibitor; covalent) -> PD194352
PCP (inhibitor; covalent); KSCP (inhibitor; covalent) -> PD195156
PCSK6 (biochemical pActivity 7.52; cellular pActivity 7.68); FURIN (biochemical pActivity 7.7; cellular pActivity 6.37) -> Multi-Leu peptide (triacetate)
PCSK6 (biochemical pActivity 8.31; cellular pActivity 8.31); FURIN (biochemical pActivity 8.01; cellular pActivity 8.01) -> Ac-(DLeu)LLLRVK-Amba
PCSK6 (inhibitor; biochemical pActivity 7.74) -> multi-Leu (ML)-peptide
PCSK9 (binding agent; biochemical pActivity 11.3) -> ENLICITIDE
PCSK9 (binding agent; biochemical pActivity 6.97) -> PCSK9 degrader 1
PCSK9 (biochemical pActivity 5.58; cellular pActivity 5.3); LDLR (biochemical pActivity 6.1) -> Pep2-8
PCSK9 (biochemical pActivity 5.75; cellular pActivity 5.84); KCNH2 (biochemical pActivity 5.34) -> Axitinib Impurity 1
PCSK9 (cellular pActivity 5.19) -> PCSK9-IN-10
PCSK9 (cellular pActivity 5.24) -> PCSK9-IN-11
PCSK9 (cellular pActivity 5.62) -> PD235880
PCSK9 (covalent) -> PD139737
PCSK9 (inhibitor; biochemical pActivity 6.26) -> SBC-115337
PCSK9 (inhibitor; biochemical pActivity 6.7) -> laroprovstat
PCYT1B (modulator) -> CT-2584
PDC1 (activator; covalent) -> Pyruvamide
PDC1 (inhibitor; covalent) -> PD193163
PDCD1 (binding agent; biochemical pActivity 9.14) -> AUNP-12
PDCD1 (biochemical pActivity 5.86); CD274 (biochemical pActivity 5.86) -> Human PD-L1 inhibitor IV
PDCD1 (biochemical pActivity 6.93); CD274 (biochemical pActivity 9.0) -> PD174422
PDCD1 (cellular pActivity 9.26); PDCD1LG2 (cellular pActivity 9.26) -> AUNP-12
PDCD2 (cellular pActivity 8.7) -> PD215395
PDCD4 (cellular pActivity 5.65); TARBP2 (biochemical pActivity 7.9; cellular pActivity 5.52) -> Anticancer agent 73
PDE10A (biochemical pActivity 4.62) -> PD220013
PDE10A (biochemical pActivity 4.96); KHK (inhibitor; biochemical pActivity 8.0; cellular pActivity 6.74) -> PF-06835919
PDE10A (biochemical pActivity 5.06; cellular pActivity 5.06) -> PD218318
PDE10A (biochemical pActivity 5.24); PDE11A (biochemical pActivity 5.0); PDE4A (biochemical pActivity 4.22) -> AC1M1SP5
PDE10A (biochemical pActivity 5.52) -> PD218984
PDE10A (biochemical pActivity 5.62) -> PD218821
PDE10A (biochemical pActivity 5.82) -> PD218929
PDE10A (biochemical pActivity 6.08) -> PD218974
PDE10A (biochemical pActivity 6.3; cellular pActivity 7.12); PDE2A (biochemical pActivity 7.68; cellular pActivity 8.07) -> PD174344
PDE10A (biochemical pActivity 6.51) -> PD218836
